Gene list: DZIP1 human tf ARCHS4 coexpression
Species: Homo sapiens
Database: Enrichr library ARCHS4 TFs Coexp
Set type: genes whose expression correlates most with the named gene across public RNA-seq samples
Resource: http://amp.pharm.mssm.edu/archs4

Genes (299):
DCLK1, PIP4K2B, INPP5F, ENAH, LONRF2, RP6-24A23.6, POU3F3, PTPRS, CSNK1E, COL26A1, ARNT2, TCAF1, TNPO2, IGF2BP1, SH3GL3, CDON, DNAAF9, JAM3, NAV1, PEAK1, DOK5, MEX3D, MIB1, AKT3, HACD3,
B4GALNT4, MAPK8IP1, RUFY3, MYEF2, RIMKLB, MEGF8, DZIP1L, P3H3, CCDC136, PRRT2, SALL2, ROBO1, AFF2, C14orf132, ARHGAP35, ZIC1, USP22, CPNE4, NES, DST, FMN2, SEPTIN3, TTBK2, ALMS1, NTRK3,
ZNF704, CSPG4P11, PAFAH1B1, NME9, TENM4, PSD3, B3GAT1, CACNG7, PLEKHA8, ADGRL2, PCGF2, DPYSL4, SIPA1L2, MMS22L, PRR30, SPIRE1, DKK3, IL17RD, ZDBF2, SOX2, RSF1, FSCB, ANK2, RP11-249L12.1, SHC3,
SALL1, SGCB, RTN4, SMKR1, KLHL23, RGPD6, DHX36, WASF3, CCDC196, NECTIN3, PTPRD, GARIN6, CH507-42P11.2, CCDC88A, TENM3, DCLK2, TRIM2, YWHAE, TPD52L3, CBX5, MRC2, EFNB2, DRC11, ARHGEF25, DPYSL2,
SRGAP3, SPTAN1, EIF4G3, ADAMTS7, TMEM47, ZNF608, EHBP1, SDHCP2, SOX9, FAT3, TEAD1, CDH11, CADM4, NASP, ARHGAP21, FLRT2, KIF21A, ODF1, CLIP3, TOMM20, RBFOX2, TCTN1, PTK7, TBC1D16, ZDHHC17,
RDX, POU3F2, SNCAIP, KCNQ2, CAMSAP2, CTNND2, TSSK1B, TTLL7, SPATA3, CDH2, ZBTB18, TMEFF1, DENND5B, CDC42BPA, NXN, TUB, ZNF532, MID1, VANGL2, MPDZ, TMEM178B, CEP290, PCLO, FOXG1, HSPA12A,
PYGO1, RABGAP1, NFATC4, HMGA2, CIMAP1D, ATP9A, BPIFA3, BOC, HSPA4L, NCKAP1, LRP3, GUCY1A2, RPL21P116, HOXD10, AUTS2, RGS22, ADGRL3, EFS, FER, FUNDC2P2, CPLANE1, TEX44, SPZ1, CHCHD4P5, DYNC2H1,
NCAM1, APP, PTPN13, RASSF8, BEX3, NEO1, NYAP1, FKBP10, MEIS3, FAM171A1, ZNF423, AGAP1, RP3-403A15.5, ZNF711, FGD1, RAI14, CRISP2, CTBP2, KIF1A, KIF3C, TNRC6A, CTNNA2, SCRN1, NINL, IPO5,
NLGN2, SYT11, DOCK7, UBE2U, REEP2, EML1, FAM131B, FSTL1, ITSN1, NPAS3, VN1R32P, MAGI1, LLGL1, CTIF, MAP2, SETBP1, ALDH7A1, UBFD1, NT5DC2, GPRASP3, UBL4B, CORO2B, SMCP, SV2A, NR2F1,
SPEM2, NUCKS1, BMPR1A, BRSK2, CACHD1, SACS, GJC1, RAB11FIP5, ILDR2, BOD1L2, SAMD11, PGK2, SEPTIN11, ABI2, DHX57, TBATA, KIRREL1, DPY19L3, COL5A2, CNTNAP1, TRPC1, TCP11, TMOD2, GPX8, MICU3,
CHD5, KIF1B, FGFR1, CLASP2, LRRTM2, ADGRL1, SMARCA1, C10orf62, FAM120A2P, MXRA7, QKI, ACSBG2, KIAA1549L, FZD3, TTLL5, SOCS7, DOCK1, PTPRG, WSCD1, HABP4, MARCKSL1, PCDHGB6, FERMT2, SEPTIN2, ADAM22,
STK36, MYO9A, DBN1, HMGN1P24, SMO, STOX2, IGF2BP2, ENC1, ADGRB2, FARP1, UBQLN3, FRAS1, LINC02693, SCD5, PRNT, MAGED4B, KHDRBS3, C16orf82, BASP1, UNC13A, SFRP1, GPC6, RPS10P18, PFN2
